GO0007260 tyrosine phosphorylation of stat protein
Homo sapiens, miEAA, miRWalk GO mature

microRNAs (7):
- hsa-let-7a-5p
- hsa-miR-877-3p
- hsa-miR-335-5p
- hsa-miR-16-5p
- hsa-miR-375-3p
- hsa-miR-195-5p
- hsa-miR-135a-5p
